# xanthophore

Organism: Homo sapiens
Source: Harmonizome dataset COMPARTMENTS Text-mining Protein Localization Evidence Scores
Set type: cellular component
Association: protein-cellular component associations from automated text-mining of biomedical literature
Measurement: association by text-mining

A chromatophore containing yellow pigment. (Gene Ontology, GO_0031633)

Genes (53):
DHRSX RASEF SPR FOXD3 MC5R SLC2A11 XDH GCH1 FBXW4 MC1R BNC2 TYR PAICS MCHR2 POMC MC2R PAX3 ASIP ECE2 MITF CSF1R SLC24A5 MTRR CSF1 NR3C2
PAX7 SHD SOX5 GART LEO1 CLMP FGFR4 SOX10 TFAP2A AOX1 MPV17 FN1 MC4R PTGIR FGFR3 PRLR PTS EDNRB DCT FOXP2 ACTB CDH2 ACTG1 FGF7 ADCYAP1
GHR KITLG FGFR2
